# SUZ12P

Organism: Homo sapiens
Source: miEAA, NPInter mature

microRNAs (18):
- hsa-miR-4306
- hsa-miR-20b-3p
- hsa-miR-185-3p
- hsa-miR-338-3p
- hsa-miR-526b-3p
- hsa-miR-106b-3p
- hsa-miR-190b-5p
- hsa-miR-93-3p
- hsa-miR-103a-2-5p
- hsa-miR-7-2-3p
- hsa-miR-382-5p
- hsa-miR-519d-3p
- hsa-miR-424-5p
- hsa-miR-28-3p
- hsa-miR-195-3p
- hsa-miR-4644
- hsa-miR-190a-5p
- hsa-miR-106a-3p
